# mast cell proliferation

Organism: Mus musculus
Source: Gene Ontology annotations
Aspect: biological process
Evidence codes: IMP mutant phenotype

The expansion of a mast cell population by cell division.

Genes annotated directly (1):
- Mcemp1 (mast cell expressed membrane protein 1): acts upstream of or within, IMP (occurs in peritoneum) PMID:37041174

Identifier: GO:0070662
Parent terms: is a leukocyte proliferation
